# negative regulation of retrograde protein transport, ER to cytosol

Organism: Homo sapiens
Source: Harmonizome dataset GO Biological Process Annotations 2023
Set type: biological process
Association: gene-biological process associations from curated gene annotations
Measurement: association by literature curation

Genes (9):
- SVIP (small VCP interacting protein)
- YOD1 (YOD1 deubiquitinase)
- ERLEC1 (endoplasmic reticulum lectin 1)
- OS9 (OS9 endoplasmic reticulum lectin)
- DERL2 (derlin 2)
- UBE2J1 (ubiquitin conjugating enzyme E2 J1)
- UBAC2 (UBA domain containing 2)
- DERL3 (derlin 3)
- UBE2G2 (ubiquitin conjugating enzyme E2 G2)

Link: http://amigo.geneontology.org/amigo/term/GO_1904153
